Protein kinase C (PRKC)
Therapeutic Target Database, clinical trial target

Class: Kinase

Drugs by highest clinical status
Phase 3: Synthetic hypericin (inhibitor)
Phase 2: CYCLOPLATAM (inhibitor); AEB07 (inhibitor); HO/03/03 (modulator); Bryostatin-1; APH-0812 (inhibitor)
Phase 1/2: LXS196 (inhibitor)
Phase 1: SAFINGOL (inhibitor); AEB701 (inhibitor); GCC-1290K (modulator)
Discontinued in Phase 3: Tecadenoson (binder)
Preclinical: Rottlerin (inhibitor)
Terminated: Ro-31-8830 (inhibitor); Calphostin C (inhibitor)
Investigative: Staurosporine (inhibitor); G6976 (inhibitor); Bisindolylmaleimide-I (inhibitor)
